GO term: IRES-dependent viral translational initiation
Species: Drosophila melanogaster
Database: Gene Ontology annotations
Description: Process by which viral mRNA translation is initiated, where a domain in the 5' untranslated region (UTR) of the viral mRNA called an internal ribosome entry site (IRES) binds the host 43S preinitiation complex, circumventing regular cap-dependent translation initiation.
Identifier: GO:0075522
Parent terms: is a viral process; part of viral translation
Aspect: biological process
Evidence codes: IMP mutant phenotype

Genes annotated directly (1):
- Rack1 (Receptor of activated protein kinase C 1): involved in, IMP PMID:25416947
